Beta cell(β cell), Brain
Mus musculus, CellMarker 2.0

Cell Ontology: CL:0000169
Papers: Biallelic variants in HPDL, encoding 4-hydroxyphenylpyruvate dioxygenase-like protein, lead to an infantile neurodegenerative condition. Genetics in medicine : official journal of the American College of Medical 2020 (PMID 33188300)
Tissue: Brain
Condition: normal

Marker genes (1):
- Hpdl (4-hydroxyphenylpyruvate dioxygenase-like): experiment (PMID 33188300)
